Organism: Mus musculus
Source: miEAA, miRWalk GO mature

microRNAs (3):
- mmu-miR-9-5p
- mmu-miR-19b-3p
- mmu-miR-301b-3p

microRNA set: GO0010830 regulation of myotube differentiation
